Gene list: cellular response to nitric oxide
Species: Homo sapiens
Database: Harmonizome dataset GO Biological Process Annotations 2015
Description: Any process that results in a change in state or activity of a cell (in terms of movement, secretion, enzyme production, gene expression, etc.) as a result of a nitric oxide stimulus. (Gene Ontology, GO_0071732)
Link: http://amigo.geneontology.org/amigo/term/GO:0071732
Set type: biological process

Genes (11):
- MMP3 (matrix metallopeptidase 3)
- AQP1 (aquaporin 1 (Colton blood group))
- THBS1 (thrombospondin 1)
- CDK2 (cyclin dependent kinase 2)
- SFTPC (surfactant protein C)
- KCNC2 (potassium voltage-gated channel subfamily C member 2)
- MT3 (metallothionein 3)
- FOXO1 (forkhead box O1)
- MAPK8 (mitogen-activated protein kinase 8)
- TRAF2 (TNF receptor associated factor 2)
- DPEP1 (dipeptidase 1)
